# Lactate shuttle in glial cells

Organism: Homo sapiens
Source: Harmonizome dataset WikiPathways Pathways 2024
Set type: pathway
Association: protein-pathway associations from curated pathways
Measurement: association by literature curation

Genes (13):
CA2, CA4, HK1, LDHA, LDHB, NUDT14, SLC16A1, SLC16A3, SLC16A7, SLC1A2, SLC2A1, SLC2A3, SLC4A4

Link: https://www.wikipathways.org/pathways/WP5314.html
